GO term: regulation of pseudopodium assembly
Species: Dictyostelium discoideum
Database: Gene Ontology annotations
Description: Any process that modulates the frequency, rate or extent of the assembly of pseudopodia.
Identifier: GO:0031272
Parent terms: is a regulation of plasma membrane bounded cell projection assembly
Regulates: regulates pseudopodium assembly
Child terms with annotated genes: negative regulation of pseudopodium assembly (2)
Aspect: biological process
Evidence codes: IMP mutant phenotype

Genes annotated directly (8):
- sepA (armadillo repeat-containing protein): acts upstream of or within, IMP PMID:32745097
- qkgA-2 (ROCO family protein kinase): acts upstream of or within, IMP PMID:21551065
- gefX (LISK family protein kinase): involved in, IMP PMID:39746985
- tsuA (ULK family protein kinase): acts upstream of or within, IMP PMID:18708585
- qkgA-1 (ROCO family protein kinase): acts upstream of or within, IMP PMID:21551065
- abpC (actin binding protein): acts upstream of or within, IMP PMID:21551065
- pten (3-phosphatidylinositol 3-phosphatase): acts upstream of or within, IMP PMID:19011688
- gbpD (RasGEF domain-containing protein): involved in, IMP PMID:39746985

Further genes annotated to more specific terms (1):
pakC
